# nec

Organism: Homo sapiens
Source: Harmonizome dataset GeneRIF Biological Term Annotations
Set type: biological term
Association: gene-biological term associations from literature-supported statements describing functions of genes
Measurement: association by literature curation

Genes (13):
NFKB1 CADM4 CADM3 XBP1 S100A12 IL4R SLC10A2 MBL2 DEFB4A IL11 BNIP3 TLR4 MIF
